GO term: negative regulation of cytokine production
Species: Macaca mulatta
Database: Gene Ontology annotations
Description: Any process that stops, prevents, or reduces the rate of production of a cytokine.
Identifier: GO:0001818
Synonyms: down regulation of cytokine biosynthetic process; down regulation of cytokine production; down-regulation of cytokine biosynthetic process; down-regulation of cytokine production; downregulation of cytokine biosynthetic process; downregulation of cytokine production
Parent terms: is a regulation of cytokine production; is a negative regulation of gene expression; is a negative regulation of multicellular organismal process
Regulates: negatively regulates cytokine production
Child terms with annotated genes: negative regulation of cytokine production involved in immune response (17); negative regulation of type I interferon production (33); negative regulation of chemokine production (13); negative regulation of granulocyte macrophage colony-stimulating factor production (1); negative regulation of hepatocyte growth factor production (1); negative regulation of type II interferon production (21); negative regulation of interleukin-1 production (22); negative regulation of interleukin-10 production (13); negative regulation of interleukin-12 production (10); negative regulation of interleukin-13 production (5); negative regulation of interleukin-17 production (13); negative regulation of interleukin-18 production (1); negative regulation of interleukin-2 production (17); negative regulation of interleukin-23 production (1); negative regulation of interleukin-3 production (1); negative regulation of interleukin-4 production (3); negative regulation of interleukin-5 production (3); negative regulation of interleukin-6 production (30); negative regulation of interleukin-8 production (13); negative regulation of type III interferon production (1); negative regulation of transforming growth factor beta production (7); negative regulation of fibroblast growth factor production (1); negative regulation of cytokine production involved in inflammatory response (22); negative regulation of macrophage colony-stimulating factor production (1); negative regulation of tumor necrosis factor superfamily cytokine production (45); negative regulation of vascular endothelial growth factor production (1)
Aspect: biological process
Evidence codes: IEA electronic annotation; ISS sequence or structural similarity

Genes annotated directly (1):
- PPP1R11 (protein phosphatase 1 regulatory inhibitor subunit 11): involved in, ISS

Genes annotated directly: involved in, IEA (28):
ATP2B1 AXL BCL3 BTK CASP3 CIDEA CLEC4A FFAR4 FOXP3 GBP7 GPNMB HDAC9 IL10 LGR4 N4BP1 NFKB1 NLRP12 NPTN OTUD5 REL RELA RPS6KA4 RPS6KA5 SLAMF1 SRGN
SYT11 TWSG1 TYROBP

Further genes annotated to more specific terms (164):
A0A1I7Q488, ABCD1, ABCD2, ADCY7, ADIPOQ, AGER, AKAP8, ANXA1, ANXA4, APOA1, APOA2, APOD, APPL2, ARG1, ARG2, ARRB1, ARRB2, ATG12, ATG5, BPI, BST2, C1QBP, C1QTNF3, C5AR2, CACTIN,
CARD18, CD274, CD33, CD34, CD84, CHID1, CHRNA7, CPTP, CTPS1, CUL3, CX3CL1, DEFB114, DHX58, DLL1, drb1, ELANE, ELF4, F2, F2RL1, FFAR1, FN1, FOXJ1, FURIN, FXR1, GAS6,
GATA6, GBA1, GHSR, GPATCH3, GPR174, GSTP1, HAVCR2, HDAC7, HFE, HMOX1, HOMER2, HOMER3, IFNB1, IFNG, IFNL1, IFT54, IGF1, IKBKB, IL12A, IL12B, IL23A, IL23R, IL27RA, IL33, IL33R,
IL36RN, IL37, ILRUN, INHBB, IRAK3, IRF2, JAK2, KAT5, KAT8, KLF4, LAPTM4B, LAPTM5, LBP, LEF1, LILRA5, LILRB1, LOC100427967, LOC106993942, MACIR, MAMU-F, MAPKBP1, MEFV, MORC3, MPHOSPH8, MUL1,
NAV3, NCKAP1L, NFKBIA, NFKBIL1, NLRC3, NLRP7, NMB, NMBR, NPLOC4, NR1H4, OAS1, OAS3, ORM1, PDCD1LG2, PDCD4, PIBF1, PML, PPHLN1, PPM1B, PRNP, PTPN11, PTPN22, PTPN6, PTPRC, PTPRS,
PYCARD, PYDC2, RARA, RBX1, RELB, RGCC, RNF125, SARS1, SERPINB1, SIGLEC1, SMAD7, SOCS5, SSC5D, TASOR2, TBX21, TGFB1, TGFB2, TGFB3, THBS1, TIGIT, TLR4, TLR6, TNF, TNFAIP3, TNFRSF21,
TNFSF4, TRAIP, TREM2, TRIB2, TRIM27, TSKU, UFD1, VSIG4, VSIR, XAF1, YY1, ZC3H12A, ZFP36, ZFPM1
